Organism: Homo sapiens
Source: TFLink, small- and large-scale evidence (part 1 of 3)

Targets (8555):
SELENOO, STK25, KLHL7, SOX6, NABP2, DNAJC10, KDM2A, R3HDM1, ECPAS, ZNF263, UBE2Q2, NSUN6, TMEM185B, CUEDC2, MTRF1, SAYSD1, STK17A, TRIM62, DLST, ATP6V1B2, ETAA1, ZNF26, ITSN2, GLMN, AP1G2,
PUS7L, NUP98, ARMC9, PIK3CB, ERCC5, PLSCR1, MEA1, ABCE1, ANKRD9, TRMT10A, RNF34, SNCA, TMEM165, DORIP1, RAB18, GARS1, BUD23, DNMBP, CAMKMT, MRPL15, CNTD1, UNC45A, BTAF1, SAT2, CAMTA2,
OPA1, SMIM12, ZFYVE21, RSF1, PHYH, UQCRH, DUS4L, DDX17, RHOT2, CDC25B, C18orf54, TNFSF13, AP2M1, PNRC1, RHOD, BTF3, RNF139, DNAI7, TMEM50B, PABPC4, EIF2A, TBX1, ASB6, UNC79, LDLR,
AMD1, ROBO1, NECAP1, WDR33, TLK2, BZW1, ITPR3, NIPSNAP2, CXCL3, ACP2, CHTF18, ASH1L, ERBB3, RAB30, WDR31, TMEM41A, UBE2D4, MCIDAS, SLC12A2, PLA2G6, EXOC6B, MFN1, CHKB-CPT1B, C10orf143, PI4KA,
DHODH, EEF1AKMT4-ECE2, TNFRSF12A, CDKN2B, LRRC75B, ANKZF1, UBE2R2, TRIM26, NBEAL2, ZNF337, IFT88, SIX5, UBR2, PCDH19, SDHAF3, EHBP1, PHACTR2, NCDN, ZSCAN26, TIMM8B, CFH, MON1A, WDR24, EEF1G, DCAF5,
TMEM169, MST1, CD164, TMEM170A, HAGHL, CARNMT1, ZNF461, MSH5, GSTP1, METTL6, NFKBIZ, PROSER1, SELENOH, ARHGAP1, KANSL3, BSCL2, AEN, KLHDC10, LMF1, DRG2, POGLUT2, PLEKHH1, ARHGAP27, ATG16L1, GTPBP3,
IFT140, ZSWIM8, SHOC2, RMDN3, HSPB6, GNA13, FAM149B1, WIZ, PUS7, POLK, ZKSCAN4, ZNF852, ANKRD11, NKIRAS1, ZNF77, CD151, NIPBL, TTC13, NCLN, CERS6, MPC1, ZNF506, CASP6, EIF4E2, DRC10,
COMMD2, ARPC5L, ZMAT2, CRYM, IMMP2L, TMEM14A, BBOF1, PRDM10, POC1A, EIF4A2, RABGAP1L, DPYD, METTL14, PGP, TRAF4, EPM2AIP1, NTAQ1, TMCO4, STK3, FAM219B, SMIM1, RGL2, TAGLN3, KCNC4, GATAD2B,
JMJD8, RSL1D1, EMC4, PRKD2, ABCB8, DCTN4, MOCS3, RNF111, LRRC58, UGP2, SNX24, ITGAE, WDR74, HACD1, HERPUD2, TRIM24, MAPK10, SLC25A3, GMIP, C10orf67, BRAP, AUNIP, NKIRAS2, RPF2, IFNLR1,
DDX28, NARS2, NLRP1, SLC38A6, ZNF500, MRPS9, CLDND2, PSMD7, TSG101, MARCKS, RAB4B, ZNF324B, RNLS, TARDBP, SLC41A3, SRP54, IFT122, TIMP1, CCDC137, S100A2, TIRAP, ATP6V1H, TRIM65, NABP1, RNF19B,
PLBD2, ACACA, MED28, MAP3K13, GDPGP1, PIAS1, KIF3A, C5orf34, TMBIM6, IMPDH2, PSMD11, C1orf56, NPHP1, METTL26, MTFR1L, CCDC88A, PPID, N4BP2L2, GTF2H5, TMF1, SNAI1, SLC2A4RG, GET3, SMAD3, RHOA,
VPS54, TADA1, CALCOCO2, SNX27, L3MBTL2, ZBTB48, LRAT, STEAP1, SLFN13, SMC1B, ATAD1, RYK, APOO, MBD5, LMF2, SHB, GCNT1, SLC35B3, TAB1, KLF6, TRUB2, ZNHIT3, BTG2, P3H1, LRRC8A,
IP6K2, E4F1, TIAL1, RBX1, VPS41, ATP6V1G2-DDX39B, ZNF207, PCDH9, NDUFS2, SPIN4, UTP25, SDHAF1, KANK1, LIMD1, IFI27L2, TERF1, PRPSAP1, TARS1, NNT, UQCC4, MTHFD2, NECTIN4, ARV1, RABL6, IGFBP6,
STAM, MPZL2, GOSR1, DCPH1, ZNF589, LRP2BP, ABHD10, PIAS3, IL6R, PPM1K, ZNF516, NAV2, EFL1, BTBD6, OAZ3, KPNA1, TGOLN2, MYD88, CAB39, MYL6, ST3GAL1, UTP14A, NOL10, DUSP23, CYB561D2,
PARVB, QTRT1, SLC26A2, MRPL35, PUS3, MAP7D1, CPD, EIF3F, GTF2H3, INTS14, COG2, FAM43A, TMEM42, VOPP1, CDH1, FUBP3, RALBP1, SDF2, STARD10, KRT8, SERPINH1, FADS1, SCNM1, CBX4, ISG20L2,
BBC3, TCTN3, SEC11A, COPS6, COX11, ZNF320, ZNF189, MAGI2, DNMT3A, SNTB2, BNIP3, NUTM1, HES6, IFT80, FOXA3, ST3GAL5, PREB, SPRTN, MLXIP, GSE1, KATNIP, LAMC2, NR4A2, UBR4, AXL,
RCC1, SYNPO, C2orf42, RESF1, CTSZ, PEX1, RAB21, SLC25A17, ATP1B1, CELSR3, BCKDHA, MALSU1, GAK, SRRM1, CDK2, POLR1E, HPS4, ATP23, KLF7, RNF4, PPM1A, CDS2, HSPA1B, AKAP13, RNF167,
ZNF501, GRB14, HMG20A, HSD17B12, CASP9, G0S2, AGK, DR1, MBD1, CLTA, ATF7, VAC14, PSMB1, ZNF266, PGD, RRM2B, RBBP5, ACTR3, SCN4B, PRPF8, ZNRF3, GABPA, ARL6IP6, SAP30BP, RFWD3,
GALT, TTC5, POLR3C, CFAP68, BCL2L1, FLNA, CDC14A, FAM114A1, CDKAL1, OXR1, PDXDC1, EDRF1, SEMA3F, CCZ1B, PCYT1B, ERP29, SIN3A, PPP1R12C, TUBG2, PKD2, SETX, RHCE, ACTR1A, SNRNP27, ABCF1,
THOP1, CKS2, ANKRD13C-DT, ZNF558, NDUFS6, BLTP3B, CNP, LRATD1, PTPRB, PEMT, GPN1, TEDC1, PLXNB3, DTWD1, STEAP1B, RRAGA, DGKH, LAMC1, AFG2A, MYCBP2, YJU2, TSPO, NIP7, SRP72, REV3L,
DAG1, SYS1-DBNDD2, TM7SF3, PCSK5, CIRBP, CRBN, UBE2S, RASSF5, ZNRD2, PMPCA, LARS2, GLCE, CALM2, RASSF10, PPP2R1A, YAP1, KIFC2, KCTD21, FUBP1, UBB, GTF3C2, ATP5PD, AIRIM, AP1AR, XDH,
CBR1, FKBP1A, IPO4, ZNF331, ZNF644, TMED7, SCRN3, GIN1, TCEANC, CIAO2A, GOSR2, CYP20A1, DERPC, EZH2, NHEJ1, LMBR1L, PET117, FRG1, RAB11FIP5, TMEM87B, TMEM258, DUOXA1, ANKFY1, DCAF4, PIGA,
GNG12, NIPAL2, MIIP, SMAD2, NCAPH2, PTMS, ECD, ZNF268, SLC10A3, TMSB4X, ZNF548, LIPT2, VPS26B, APLP2, CHMP2A, GORAB, BRK1, LRFN4, ARL10, RASSF6, WASHC3, PUF60, DOHH, BAIAP2L1, SMC4,
PCNX1, B3GALT6, CNN2, COL8A1, NAP1L4, LLPH, RASD1, GET1, MTERF3, TMEM234, TRPM7, ZNF148, ZNF671, ACVR2A, FHIP2A, YWHAG, PAAT, CCT6B, ZBED11, GALC, ZNF649, ZNF432, DFFA, FAM133B, STXBP2,
NDFIP2, DPY19L1, PRR12, CCDC138, ZFYVE1, KIF5B, UBE2G2, DOP1B, THEM6, DECR1, ELAVL2, SLC50A1, MAVS, KEAP1, MAPK9, PPP1R35, HDAC9, CADM1, RSBN1, DGKQ, ZC3H7B, SPMAP1, CCNL1, GPAA1, ANKRD10,
SRD5A1, SGTA, DHCR24, ASF1B, PIGB, SRR, THOC2, ZNF200, HSPA14, GDE1, AMFR, NPHP3, RPS18, ZNF37A, ABTB3, PATJ, ZNRF2, SCYL3, FBXO4, PJA1, LONP2, ESRRA, UBE4A, LANCL1, SEC14L5,
SPAG9, C4orf46, PSTPIP1, RNF170, AKTIP, TTC19, PUM1, PSMB2, INSIG1, PHF13, MICAL2, ATP10D, IL23A, CEACAM1, BMPR2, HYI, MTMR10, LIMS1, ADIPOR2, FAM114A2, SKAP2, HDAC3, COA1, ADCK2, FLRT3,
PAICS, NDUFA10, CDK5RAP3, TSTD2, TMEM64, KCNJ5, TMEM98, DDX60L, SLC9D1, TRAPPC2, QARS1, PIH1D1, C1orf174, LAMTOR5, RIOX2, CACFD1, TTC31, RRAS2, TIGD1, SSH2, UBTF, FANCM, STX5, EZR, APMAP,
AARSD1, TRIB2, CDC37, INTS3, COQ8B, DALRD3, FTCDNL1, GABBR1, SPINT1, SS18, WDR44, GATAD1, SNX19, TERF2, SLC35B1, CHERP, FNTB, ZMYM1, MAN1B1, CLEC16A, NOC3L, DMRTA2, FXR1, MATCAP2, SPRY1,
AP4B1, ELP5, SLC43A3, CHURC1, NBN, H2BC12, UGGT2, MINDY2, FNBP4, CBLN3, SNRNP70, ABCB9, BACH1, RCOR2, OXSR1, MINDY1, CFAP20, EHD2, TEDC2, BRD3, CDNF, ZNF319, LIN54, ZFHX2, AP4S1,
ATP8B2, RCC1L, L3MBTL1, KIAA1191, ING2, TYW5, NEURL2, ZNF761, NDUFAF8, MAP3K7, ZFP64, KIZ, IFT22, ZFYVE27, NDUFA3, TAF1A, ITGB8, JAK1, MN1, CRAT, ZFTRAF1, IFT20, CENPS, SIL1, URB1,
COMMD3-BMI1, LYST, SNX5, SPPL3, RPS23, NCBP1, TMEM256-PLSCR3, COL4A6, SEC61G, CHD1L, CENPH, THEM4, SPRED3, SRSF5, TRAPPC3, LIPA, PCYT1A, ATP6V1G1, FILIP1L, HRAS, UPF3B, NET1, CFAP52, ITGA3, B3GALNT2,
VAMP4, WDR45, ZBED8L, C12orf43, NCOA3, C5AR1, SF3A2, C1orf198, NARF, SELENOI, REST, PTPN23, PWWP3A, ADA, NECAP2, TEP1, LIG3, FBXL5, TFAM, ALOX12, ITPRIPL2, ANG, GORASP1, SEC24C, MAGT1,
VRK1, RIDA, RIBC1, SPX, FAABTP, RPL11, DNAJC27, RIBC2, EFNA3, ENDOV, CAPZA1, FGFR1, EXOG, ITPRIP, LSM14A, MIGA2, ARMCX5, USP3, DGLUCY, GPR37, KDM1A, RAB10, BTF3L4, PEX14, ZNF593,
URGCP, DPH5, TMEM70, RABEP2, DRAM2, CLIC1, BTBD1, FAM3C, GHR, TMEM263, RPSA, NDFIP1, CDIN1, BPNT1, POT1, ACTR2, UBE2K, TMEM217, BEND6, RSBN1L, MTTP, WFDC3, TSNAXIP1, RPL21, ZNF615,
SPOUT1, ZDHHC16, IMPA2, CABYR, ETFBKMT, SAMM50, PRKCD, NUMA1, NDST2, PRKDC, TLN2, GTF3A, FRS2, RHBDF2, DNAJA4, MOB3A, PTTG1IP, EEF1E1, CRK, NCKIPSD, DDB2, GUCD1, PON2, AGR2, ZNF557,
ZNF646, NOP14, NUDT9, NELFB, MICU3, PAXIP1, DIP2A, LBX2, WRAP53, USP40, NEK3, FSTL3, BCAR3, KRABD4, TMED8, SOX12, WDR3, CDC42BPB, CRYZ, SIVA1, ERG28, PDCD6, LAMA3, ABCF3, GSTO2,
MFAP3L, FER, FAM120B, ZBTB25, CCDC122, RPRD1B, NUP214, CCND2, HSDL2, SERINC2, ZNF329, EIF1AD, NEO1, KRAS, ACER3, MLEC, SYT8, HSPA5, ANKRD12, ZNF579, SAMD4A, ZDHHC14, APC, PSAT1, RNFT1,
KAT6B, ATN1, PPP1CC, PSMC3, DLG4, DIS3L2, TPGS1, KIN, POLD4, BIN1, GOT1, TNFRSF6B, TRIM16, CDC7, ALDH1A3, POLE, TNFAIP1, EPCAM, MIPEP, PYROXD1, FHOD1, ARAP3, ZNF830, REPS1, OSBPL3,
SOS2, PROX1, FTSJ3, ANGEL2, ATG4D, PSMB5, TSEN2, RAB5C, PAX8, DHDH, DENND10, TIMM22, HPF1, LIMA1, EOLA2, PDGFA, MAPDA, MSANTD2, TM2D2, ALG11, PPARGC1B, TLE1, TMEM198, CTR9, PRPF40B,
NAA25, CCT7, DUSP1, MKRN2, ABCC3, RAB32, NME4, RRAGB, ACD, ZUP1, SCAF4, DNAJC16, MAP3K1, ATG4B, TAF10, DPY30, MANSC1, RNF135, ZFAND1, TMCO6, TARS3, INTS2, MPHOSPH10, VPS35, RANBP9,
TRIM9, RMI2, HPS1, DCUN1D5, DIXDC1, ISL1, ZNF502, YEATS4, PURG, PRC1, ZMPSTE24, LRRD1, ALDH3A1, PNP, ALG9, SERPINB6, NUSAP1, PIGP, TMEM143, PJVK, NKRF, KIAA0319L, ELP2, TMEM256, ABHD14A,
ZBTB39, PFDN5, CUL7, PLK2, OIP5, KBTBD2, ELAC1, NUCLEOLIN, ADGRF3, PGBD3, LMBRD2, ASB7, ZMYND12, DFFB, SLC30A7, ZNF84, CALCRL, CCDC174, RAPGEFL1, OSTC, DTX3, SLC7A7, CCAR2, CDK2AP2, LRRC23,
RTEL1, STUB1, EEF2KMT, ITPR2, NEMP1, ZYX, GBA2, ZNF44, RPL37, IRX2, TMEM106B, ZNF408, LMNB1, DSG2, CDC42BPG, EIF3D, CSNK1A1, TXNDC17, MAGIX, TMEM63A, FDPS, ARPIN, STK38, PTRH2, ZRANB3,
ABHD17B, LATS1, U2AF2, POLR3D, NOPCHAP1, TBCE, LAMA5, SPG21, KBTBD4, FAM20C, TMEM242, IL4I1, SRGAP2, ZSCAN29, CHURC1-FNTB, FAR2, ELL, PRDX5, DIPK1A, SPICE1, EPB41, SSC4D, RRP8, SLC41A1, UROS,
RAP2A, MAD1L1, CSNK1E, EIPR1, ZNF846, CHD4, KCTD10, PSME1, OXA1L, TIGD5, RPS4X, ERBIN, ANKRD54, FBXL2, GNB1L, TLNRD1, ZNF625-ZNF20, NUP85, TMEM131, QTRT2, CFAP36, TNIP2, IPO7, SRSF2, USP1,
AP3S2, PIK3C2A, UQCC1, ISLR2, WBP2NL, ZFP1, TCEA2, HSPE1-MOB4, ZNF79, CCNA1, FBLN2, CTNNBIP1, NSFL1C, BRF2, VSIG10, CDK14, RRP12, SLC6A6, NREP, NPW, TMEM107, ST6GALNAC6, GMPPB, CNPPD1, C1D,
LANCL2, ARFGAP3, ZBTB3, SMARCC1, LRRC42, NUP42, MRPL43, ADAMTS15, CCDC47, NIPSNAP1, MTMR2, GOLGB1, SLAIN2, NR2C2, DDX42, RIOK1, POP1, BECN1, ST20, HNRNPL, MRPS34, CHEK1, NOP58, RALGAPB, RAB28,
CAND1, VPS72, MYBBP1A, PGBD4, FAM13B, CDPF1, ZNF585A, MOV10L1, FBRSL1, CIDEA, UBA1, DDX60, LRRC37B, PTRHD1, CHMP4A, BCAP29, TTC38, SIAH1, GEMIN6, SNX4, KMT2D, RALGDS, SMARCE1, YBEY, KCTD15,
KIF18A, ANAPC4, ZNF90, POLR3GL, MT1X, PKIG, SOWAHC, DEPDC4, NSUN4, APRT, SUV39H2, ING1, ZNF781, AMACR, PRKN, DHX57, ACOT9, RTN4, PIK3R3, KNSTRN, CCNY, SERTAD1, RNMT, OTUD6B, MT1F,
PPP1R3C, CRELD1, WDR25, PPP4R3A, DMTF1, MARK3, PLD2, LSM3, TFF3, GRB7, FKTN, DNAJC18, KIAA1586, NUDT21, MARS2, MAT2B, NUAK2, SF3A3, UBE2F, HERPUD1, GPHN, H1-1, SHBG, EXOSC6, SDC4,
DNAL1, SUCO, SMC1A, EPS15L1, GADD45A, RPL36, PXMP2, TMEM253, AKAP8, ENO3, CBLC, TERF2IP, SLC35G1, RPS12, PMAIP1, NUB1, YWHAQ, ARL2BP, PAPOLG, DGUOK, MGAT5, CMTM7, SNX8, UBXN11, ATF1,
ZNF286B, HDGF, CXCL1, UBQLN2, PGM3, NAP1L1, PLPP6, ZNF24, ATP13A1, SPG7, RUFY1, UBC, P4HA2, ANKRD27, KCTD2, PTPA, RPL10, LIAT1, TMEM18, IDH3B, KYAT3, TCEAL9, MUTYH, LAMTOR1, SARAF,
EFCAB11, ZNF292, WDR18, MTA2, KRT18, ZNF81, PROKR1, ROMO1, MORN2, F3, PHF21A, RFFL, GCH1, DNAJC25, BNIP1, APAF1, WBP1, INO80, NAPA, RWDD1, TMEM17, PHF11, ZNF420, CALR, PPM1F,
SMC5, MCRIP2, ATXN7L1, PDCD5, AASS, EXT1, CDYL, CFAP251, GPR137, ALDH1B1, KHDRBS3, LAP3, TAOK1, ASIC1, SNX21, ISCU, STPG2, SPDL1, ATP12A, IKBKG, TXNDC11, FBXL7, IRF6, GFOD2, XRN2,
TCOF1, UBE2A, TAF1, SH3RF1, RAB11FIP1, LMO4, APBA3, MBD3, HIP1, POLR3B, OSBPL6, PAXX, PRRC2C, FBXO2, ERBB2, BRAT1, MSL3, HPCAL1, SLC4A8, SETMAR, WIPF2, ASMTL, ACIN1, C22orf23, ZNF823,
MAFG, VASN, NOXO1, SFSWAP, CHD8, IER3IP1, DENND2C, STX7, ZNF845, MBLAC2, SSU72, SLC35A1, MCU, C18orf21, ZNF431, KCNMB2, RDH13, MAFF, LRP6, CEP250, REL, NOP53, ANP32E, HNRNPA1, CTU2,
DDR1, DNAI1, SEMA4B, POF1B, PRPF4, ANKRD36C, PSMA7, NUP62, RNF168, HECTD3, CLPP, LAMB3, FOXN2, CLTCL1, ARL16, TMEM192, ZDHHC2, ZNF664, SDHB, MED16, OSCAR, RAB8B, SGMS2, PTAR1, TBL2,
RAB7B, GNL3, RPL19, PRPF39, HDHD2, SLC36A1, ASPH, ELMOD2, ENTPD6, RPL39L, KLC1, SLC9B1, BPTF, RAB35, PPP1R3B, PRPF38A, MTERF4, LGALS1, SEH1L, ENTR1, PIK3C3, RIOX1, PRKAG1, TMEM259, PFKL,
GLYCTK, FCF1, CDK9, SEC14L1, NFU1, PUS1, HGS, ENAH, KLHL8, MAP4K4, DERA, AXDND1, HMGCR, ECHDC2, SNAI2, GATB, EAF2, MED19, ANAPC16, NXT1, SLC38A9, TAX1BP1, ZNF628, CIPC, MASTL,
ARFIP1, ACTA2, H4C1, NKTR, OXLD1, ZSWIM3, CHRAC1, GPAM, CMC4, METTL16, TES, ELP3, DNAJC13, LSM11, MCTP2, HMGN4, GOLGA3, RICTOR, RAB9A, OTX1, HSP90AA1, FAM8A1, TTC16, TDG, TRAF2,
GPHRB, CPLANE1, CSTB, SLX4, POLR1H, PDE4DIP, CCDC69, SMIM26, ADGRE5, IDS, ACTR6, ANAPC10, CISD3, JUND, PABPC1, IFT38, PLEKHA5, GPR108, LRBA, LFNG, SMYD3, SLC25A19, SGTB, CYP2R1, TRNAU1AP,
FIZ1, MORN1, THAP4, GPBP1L1, MKLN1, TWNK, LPAR2, KIFBP, PRELID2, ZNF18, PYCARD, MINDY3, ZNF273, ZMYND15, TRIT1, ZNF736, BARD1, ZNF395, IFI27L1, GARIN5A, ZCWPW1, SRP9, ARHGEF28, PGRMC1, ZNF544,
IKZF5, ARL8A, MID2, ARHGAP21, ARL15, MARS1, NCOR1, XPNPEP3, MDGA1, PRMT7, MAP4K3, ZNF638, ENO1, C17orf107, GAS2L1, S100A6, P2RY2, NAGS, ZNF677, NBPF11, CPSF7, TIAM1, ZC3HAV1L, ARID4B, SYTL2,
RGS10, ZNF568, OSR1, ZNF674, PPP1R3F, MAML1, SACK1D, SFXN1, MRPL39, NDUFA11, SCPEP1, DNAJB11, KHNYN, SCARB1, TEX38, PHYKPL, SP1, ENOPH1, TRIM46, CRY1, EIF4G3, ACAD11, SPIN1, PEX11A, SNX12,
ARCN1, RPL30, SERP1, PTMA, UBE2D3, PRKCA, P4HTM, ATG5, ULBP3, SENP5, SMPDL3B, GLT8D2, TMC7, TELO2, ANKRD39, MSL1, PTCD3, MCM3AP, RRP9, CREBL2, MYO1C, CPSF4, MCM4, HECTD1, TRIP13,
EHF, PSENEN, FASTKD2, ZMYM6, GID8, PTGS2, MICALL1, RAB27B, RPS4Y1, PPP6R1, AIFM1, NUDT16L1, CAPN5, NSUN5, C1orf74, DUSP6, KIF4A, DYNLT2B, DNASE2, APEH, PTGES2, JRK, ZNF606, CIAPIN1, ZBTB18,
CFAP119, RAB5B, PIK3C2B, SNAPC2, KIAA1614, FBXO28, L3MBTL3, LUC7L3, CRY2, ZSWIM7, MORF4L1, ARID2, CIC, NDUFV3, USP12, FIGNL1, CCDC14, GRAMD2B, ALKBH2, APPBP2, GSTK1, HYAL3, SYPL1, NRP1, SOS1,
ZNF428, RRAGC, SIRT1, EIF3G, CCNC, ELOB, TP53, HM13, GGT7, ADAMTSL5, REEP5, WASF1, CCT3, TGFA, NUP205, ZNF627, TMTC3, TGFBI, ZNF619, SYNCRIP, CCDC88B, RPS10, FKBP4, FASTK, RRAS,
RAP2B, C4orf33, RRM1, LRRK1, ICE1, HOMER2, IER5, POLR2G, GPATCH8, COX7C, PHF5A, RAD23A, ACYP2, CDCA3, ROM1, ANKRD36B, VPS13B, BEX4, CPNE3, ARL6, EDARADD, MLX, ATP5F1E, DCTN3, ANKRD40,
TMCO1, HNRNPDL, PKIB, MED17, IL17RE, ZNF639, PCID2, ALKBH3, MON2, OTUD1, FBN2, SETD5, ADPRM, KIF21A, TMX1, VCF2, NUDT16, SPC24, FASTKD4, DTWD2, DAZAP1, RNF169, VAPA, RALGAPA2, MAPK8IP3,
CCNF, USP27X, MROH6, RANBP3, WHAMM, TSPAN17, MRPL4, AUTS2, PIGS, E2F6, METTL8, MAPK3, PACRGL, LGALSL, ENY2, GANC, SSRP1, ADAM17, PRKCZ, PALMD, PEX6, ING4, TOR1AIP1, RPS27A, CCNL2,
SMAGP, RPL9, SNRPD3, CHTOP, ATP13A4, JMJD7, RFT1, NOTCH1, MAD2L2, MFSD2A, TPMT, HMOX1, SEPTIN1, MECOM, ADO, FAM218A, ACAD9, FANCE, TMEM50A, TGS1, CLCN3, ADAT3, WDR43, HNRNPH2, STN1,
DUOX1, KITLG, SNF8, PMEL, C2CD2L, BAIAP2L2, INO80C, LPCAT3, VPS8, CKS1B, SLC35A3, SCOC, KCNK1, COQ10A, IER2, CENPX, PTPRK, ZC3H18, ZNF821, ABHD12, GPR155, STRIP2, TNC, ABLIM2, ZGPAT,
ATAD5, SFT2D2, PTCD2, HIC1, YAE1, TSSK3, SSBP2, ISCA2, POFUT1, TMEM161A, BCAM, UNC13B, WASHC2A, RGS12, EEF1AKMT3, TIMM8A, RB1, ATG4C, SLC61A1, CCDC78, GALNT4, RBM34, ZNF41, AP3S1, C2CD2,
SETD6, MAST2, DYRK4, SYNRG, BMPR1A, ZNF321P, LSM10, FAN1, C19orf12, SLC16A9, CATSPERD, ISOC2, PLEKHM3, TJP1, FANCI, SYP, BBS1, BCL3, POLR3A, SLC2A11, MYO5A, WDR27, PGLS, IREB2, AK7,
CALM1, PSMA2, KLHL42, FBXO46, ZNF692, MLH3, PTPN21, RGCC, EAPP, DNTTIP2, CWC27, ARAF, RPL37A, LNPEP, RASSF7, AURKB, RPS19BP1, TMED9, RNASEH2C, WASF2, LONRF1, KMT2C, SEC61A2, ZNF696, RBAK-RBAKDN,
LRRK2, APTX, ELP4, FTH1, MRM1, CLP1, UBAC2, SOD2, PLRG1, RETREG2, RPP14, SLC12A7, GPKOW, TNFSF12, TDP2, USP36, PRDM2, COL4A2, SPA17, TRAPPC4, SERTAD3, FAM47E, ANKRD13C, CENPC, RAVER1,
HASPIN, AHSA1, GPD1, LIFR, PROSER2, ZNF181, DIP2B, SIX4, NOCT, SLC16A1, TBC1D32, CBFA2T2, TMEM69, EHD1, E2F7, TRNP1, MRPL47, RPUSD2, ZNF672, C8orf34, C1orf159, RELT, NOX4, SMC2, SLC24A1,
HIGD2A, TMEM175, TRIM39, COPS9, ODAD3, GYG1, SYNGR4, MYLIP, ACTN1, EXOC5, ATP6AP1, BAK1, NDRG3, FBXO33, SESN3, TMEM9, SYCE3, C18orf32, WDFY3, NAA20, SPCS2, BRD2, CALR3, ORC6, CCDC7,
RIMOC1, RABL2B, TRIM3, RNF138, SNU13, NEIL1, TNFRSF19, ITK, SLC25A12, DUSP14, KCMF1, SOX21, UBQLN4, ZNF468, CNKSR1, SIKE1, XPO5, SP3, HCCS, SLC12A8, ATP11A, UAP1, ILK, C6orf52, RPS27L,
MLLT10, TBC1D9B, P2RX6, DPYSL2, RANBP2, MORN5, LRRC14, LYSMD1, ZNF488, HHAT, SCP2, DNAI4, CC2D1A, ERI3, SENP2, METAP1, ATP5MK, DDX41, OAT, ANGPTL4, OAZ1, DCP1B, JMJD1C, HEATR1, PDZD8,
MAN2B2, PLEKHM1, GINS2, CACUL1, BSDC1, NKX3-1, PIGW, PPP1R2, SLC9A6, ZNF286A, MGAT4B, MCM3, BDH2, TREX1, G3BP2, TMEM135, PDGFC, ZC3H4, TMLHE, OTULIN, IMPA1, ALG14, EIF2B4, LSM7, AGPAT3,
ZNF121, CHEK2, DNAJB9, MR1, TCF25, NUBP1, MTHFD2L, REXO4, PMEPA1, ACTR3C, HLA-DMA, CAPN10, CCNG1, UBL7, NHLRC2, USP39, ALG5, ZFAND3, HHIPL1, MRPL58, TEX2, TENT5B, ETV3, SLC39A7, SREK1,
SNRK, BAZ1B, ULK1, ZKSCAN7, RBBP6, MAX, PTBP1, ZNF800, WDR45B, MYH10, ECT2, CEP63, SLC3A2, IDH1, BTG3, GSK3A, ANKRD65, ABRACL, PARS2, BMS1, PFN2, IDH2, VPS37B, ZFAND2A, SLC27A6,
UBE2D2, GATD1, TMEM134, PIP4P2, SLC25A26, TNK2, EFNB2, SRGAP1, CHCHD5, CMTM6, ZSCAN30, PTGES3L, WDR6, CDH11, IMMP1L, SLC35D4, CD109, CASP4, BCAS3, PCCB, PPM1L, TSC22D4, RPS10-NUDT3, RNF128, HERC3,
FOSL2, NADSYN1, NMT1, PHGDH, ST7L, SSH3, GCAT, ZNF213, TMEM9B, STAG1, USP47, NQO2, MNAT1, SRA1, PSMD2, PHLDA1, MRPL27, ZBTB43, ZNF417, TMEM65, GTF2IRD1, NR1H3, TMC4, AURKAIP1, MTCL2,
TRMT44, XKR6, C2orf15, ZNF484, MRPL11, CAB39L, OSTM1, EXTL2, SCAMP4, TSPAN14, SUPT3H, ELMO2, LYSMD3, RDM1, NOP16, SUPT5H, CLASP1, IMPDH1, FAM162A, ZNF256, PFDN1, HMBS, MCM8, ZNF282, NDEL1,
PIF1, DENND4B, RLF, NPHP4, CDC45, IFRD1, ZNF805, TFAP2E, TXNRD1, CFAP54, CHCHD4, C22orf39, PEDS1-UBE2V1, ARGLU1, SAXO2, DGKZ, CBX1, WDR13, FRMD6, PYCR2, MATN3, ALYREF, TTLL12, PARP3, CCDC92,
RAB25, PTPN13, ACAA2, STRADB, FAM32A, ABHD13, TIMELESS, SLAMF7, THRB, TSPAN12, ZNF223, XAB2, RMND5B, AP1G1, GTF2A2, CERT1, TACC1, TNS2, ZNF33B, VSNL1, FRAT2, MBOAT2, CA12, ATP5F1D, SLTM,
TMEM168, MED7, MED22, CDC20, EEF1D, MRPL53, CHTF8, PTPRH, TENT4B, ZKSCAN8, SLC46A1, SUGP2, PRPF6, BAG3, FSIP1, RBM12B, PGBD2, HEBP2, WDR35, SOD1, SLC35H1, DENND1B, PBRM1, SNRPG, GFM2,
DNM3, TMEM116, FOXD1, TMEM79, WDR55, WSB1, ARID1A, TMEM231, IQCB1, TSSC4, PAPOLA, TOR4A, PIGX, SCAI, LPCAT2, PSME3, TUT4, UACA, CERS2, RBM33, AMOTL2, PLEKHG4, DNAJC30, RASA1, DUSP3,
TUBGCP2, FYTTD1, KCTD7, TKFC, MIGA1, TEX9, RPL32, MRPL55, COA6, PRKAR1A, MAP4, PPCDC, GOPC, TESK1, GMEB2, OSMR, PPP1R12B, ARRDC2, KNTC1, CCS, ZNF117, FUT8, CDADC1, ZNF284, MPHOSPH8,
EML3, FBXO48, ASXL2, KDM1B, LSM5, ATG13, PRXL2B, SLC75A1, MED15, GSTZ1, ZNF550, ERV3-1, MAGI1, CCAR1, S100A11, ARL1, EPHB4, DUS3L, ARMCX2, PDCD10, ZNF747, CFAP298, SLK, GABPB1, ZKSCAN1,
EVC2, MYO18A, ANP32B, CFAP300, RPL5, FAM228B, RASA2, CRYBG1, LAMB1, CACHD1, PATL2, BICRA, NDUFA9, ZNF783, SNRPA, USB1, TKT, CNOT7, AP3M1, MIDN, HDAC5, ANKRD17, BBS12, TRA2B, STARD3NL,
MRPL52, C1orf50, TBC1D13, CENPP, B4GALT7, TP53BP1, CDK12, BAP1, DIABLO, MCRIP1, FITM2, IL1RN, CCSER1, TRAIP, RNF114, CCM2, STMP1, ZNF814, RAB2A, APP, RPS6KB1, PPP1R14A, RAB3GAP1, THAP9, TYMS,
PPP3CA, TFPT, ANKRD34A, SGSM2, WDR82, PHACTR4, EID2B, UXS1, SPAG7, C11orf68, ODF2L, ZNF280C, USF1, ADAM9, ZNF574, SAMD5, RPL28, TXLNG, RBM8A, KBTBD8, ARL5B, LSG1, LEPROTL1, NPRL3, PPP6C,
MDFIC, RCAN3, PHKG2, POLR3F, WDR47, YIPF5, ASAP2, NANOS3, ZNF219, OCIAD1, UBE2N, QKI, YJU2B, AMOTL1, CCHCR1, UGGT1, SBF1, ZNF518B, ZNF598, SAXO1, ZNF233, ABCA13, SIRT4, HADH, NIPAL1,
RRM2, TOB1, SIAH2, MLST8, ZNF513, OARD1, SNAPIN, EDEM1, P3H3, ECI2, PHF8, SLC22A4, SRP68, ANGPTL6, AURKA, SMAD1, NXF1, KPNA4, VPS50, TRIM52, TMEM127, CPSF6, PPIL3, MSANTD3, NFE2L3,
ABCB7, ARAP1, HACL1, S100A16, R3HCC1, ARHGEF4, LMNB2, STAT1, DBN1, CSTF2, RNGTT, TTLL4, ENOX1, DCTD, METTL25, ARHGEF11, KLHDC1, ROCK1, SPIN2B, FRRS1, AFTPH, HEXD, UBXN2A, TXNDC16, DHX33,
SSR3, ARHGAP24, ZNF20, TRMT2A, CYBC1, PSMG4, PDK1, RPS2, GCNT2, STX11, ZNF230, CCNJ, RPLP1, SPIN3, COX7A2, ACOX3, SLC16A5, OCEL1, NHP2, DCAF13, MPPE1, NSD3, RPL13A, ARHGEF7, DZIP3,
C8orf44, IFNAR2, GLTP, RNF220, BDKRB2, TMEM250, ZNF668, FOXE1, GID4, POLD2, KLF16, GALNT18, SURF6, ANKHD1-EIF4EBP3, UIMC1, GTF2B, PSTK, ADCK1, HMGXB4, RECQL5, RFC2, PRMT1, CCDC107, RBMXL1, MAN2C1,
CYP26B1, ST3GAL4, HNRNPK, PRICKLE2, APOL3, TARBP2, INKA1, PCSK4, SIRT2, TRIM16L, ANKRD26, LIN9, VPS53, MZT2B, ROCK2, GCFC2, ADAMTS1, PQBP1, MDFI, SACM1L, ANKLE2, PCGF3, ZSWIM1, FNIP2, TECPR1,
PHF12, PARL, NKX2-4, ZNF333, TNNC2, ZC2HC1C, TYW3, CCDC9B, OGFOD3, PARP2, MOB1A, GPR21, DPAGT1, SMC6, COX15, SEMA3C, SECISBP2L, MDM2, TSLIG3B, SNX1, H1-5, SDF4, RPS13, DDX56, VMP1,
SP110, TICAM2, FKBP14, OXSM, SIGIRR, ACOT8, STYK1, CDC27, FAM193A, JTB, C2orf78, APOL1, PDIA5, RAPGEF2, FAM219A, HDLBP, PSMC5, MVK, ZNF699, ENDOG, RABGEF1, YIPF3, EIF2AK1, HIVEP3, ID1,
CINP, FNDC11, TNFRSF10D, UHRF2, PHLPP1, PELP1, PDCD6IP, NFATC3, MCRS1, TOR1B, DUT, ZNF569, PET100, POU2F1, HDAC4, ZFYVE9, ANAPC2, NLRX1, PLK1, METTL1, ZNF608, MTRR, TRAF7, ACAP1, SF3B4,
ST13, HNRNPH3, EMC2, RBPMS, PSMA3, BRCA1, PXDN, NCS1, ZNF879, NSL1, CETN3, HDDC3, SUPT6H, PODNL1, ATRAID, SFXN4, ZMYM5, DNAJB4, WDR7, PAX5, EIF3H, HMGCL, MGME1, POLR2C, BYSL,
STK31, ESYT1, ZAR1L, ZNF629, NGLY1, DDX6, SRD5A3, NOB1, CDK16, SAMHD1, FASTKD5, CFAP221, ZFAND2B, ZNF511, SMC3, BAG4, NETO2, CAMK2G, MED14, TMEM184B, BPGM, ANO10, TANK, MBTD1, TLE3,
PRKAG2, APOBEC3G, HPS5, FXN, ZBTB37, GPATCH4, CHFR, CRIPT, ATP5ME, FBXL8, PARN, PLIN2, DPP8, C1orf21, SPMIP8, RASSF4, THAP5, NSUN2, MTHFD1, TCEAL4, TSN, ARHGEF9, POM121, MNMIP1, NUDT22,
USP38, TRAPPC13, KLRC2, TRAFD1, LHFPL6, PABIR2, GSPT2, ORMDL2, MMS19, FEM1B, VMA21, TFAP2C, ERGIC3, HS3ST1, ZNF517, PNO1, TMEM101, UBE2V1, PLXNB1, RNF24, SLC18B1, TNFRSF21, PHLPP2, TTC21A, SZRD1,
PRAG1, STK26, NMRAL1, MRPS22, TASP1, DDI2, NAA30, TRAF3IP2, ANKS3, LRRC43, APH1B, GAS6, CYGB, SPTBN1, FANCB, FSAF1, CDHR2, TXNDC5, CCND3, PRPF18, SFT2D1, CALCOCO1, ERCC6L2, RASL11A, ZNF398,
TOMM5, VMA12, TOMM7, MRPS27, POMP, SACK1A, TRMT11, XYLT2, FADS2, PPIL2, UNC50, GNA11, TMEM222, BCCIP, ZNF799, CCDC9, LRRC57, LSM14B, ARHGEF1, MCFD2, HLA-C, SARS1, ZFC3H1, CHMP3, ZFYVE19,
GTF3C6, ETS1, GTF2H4, HYAL2, TMEM184A, H1-2, DDIT4, MITD1, CCSER2, PLA2R1, LGMN, CYFIP1, GLRX5, VPS39, CBX5, EIF2AK4, AAR2, TMED10, CTSC, TANC1, HSPA12A, DBF4, CENPK, ESRP1, NUDCD3,
PSMD3, CSAD, S1PR2, NKAIN4, HNRNPUL2-BSCL2, HSPA13, ANKRD24, MICOS10-NBL1, RRP15, SUMO1, CSPP1, DDIT3, YME1L1, KLRG1, PNPLA1, AP4E1, DDX24, USP28, HSP90B1, ZIC2, MRPL20, PANK2, TOGARAM1, SIRPA, NFIL3

Transcription factor: INTS12 (integrator complex subunit 12)
